Organism: Homo sapiens
Source: Harmonizome dataset HuBMAP ASCT+B Augmented with RNA-seq Coexpression
Set type: cell type
Association: gene-cell type associations from curated genetic association studies
Measurement: association by various assays and literature curation

Genes (15):
CD2, CD247, CD3D, CD3E, CD4, CD5, CD8A, CD8B, GZMA, GZMH, GZMK, ICOS, PRF1, TRAT1, TRBC1

Gene set: Lymph node_CT1_T Cell
